vulval development (GO:0040025)
Caenorhabditis elegans, WormEnrichr library GO Biological Process 2018

Set type: genes annotated to a Gene Ontology biological process

Genes (72):
alg-1, apr-1, bli-5, chw-1, cogc-1, cpz-1, cutc-1, cwn-2, dss-1, eff-1, egl-13, egl-26, egl-38, elpc-1, elpc-3, fos-1, gld-3, hlh-2, hmg-1.2, klf-3, ksr-2, ldb-1, lin-1, lin-12, lin-15A,
lin-25, lin-26, lin-3, lin-31, lin-44, lin-45, lin-56, lin-61, mek-2, mep-1, met-2, mett-10, mig-10, mig-14, mpk-1, ncr-2, nud-1, osm-11, par-1, peb-1, ras-1, rbd-1, rtcb-1, sin-3, skp-1,
smn-1, soc-2, spas-1, spd-2, spd-3, sqv-1, sqv-2, sqv-3, sqv-4, sqv-5, sqv-6, sqv-7, sqv-8, sup-17, tut-1, unc-101, unc-83, unc-84, vab-23, vab-8, xnp-1, xpa-1
